Phenotype: sensitive to 2,2′-dipyridyl (part 1 of 2)
Species: Schizosaccharomyces pombe
Database: PomBase single-locus phenotype annotations
Description: A phenotype observed in the vegetative growth phase of the life cycle in which cells show increased sensitivity to 2,2′-dipyridyl. Cells stop growing (and may die) at a concentration of 2,2′-dipyridyl that allows wild type cells to grow.
Identifier: FYPO:0007933
Parent terms: is a increased sensitivity to chemical during vegetative growth

Genes whose perturbation gives this phenotype (561):
- SPOM_SPBPB2B2.05 (class I glutamine amidotransferase family protein): SPBPB2B2.05delta (deletion, cell growth assay) PMID:37787768
- SPOM_SPAC3F10.16C: SPAC3F10.16cdelta (deletion, cell growth assay) PMID:37787768
- mta1: mta1delta (deletion, cell growth assay) PMID:37787768
- rrp16: rrp16delta (deletion, cell growth assay) PMID:37787768
- SPOM_SPCC1919.04 (uncharacterized protein): SPCC1919.04delta (deletion, cell growth assay) PMID:37787768
- ogm1: ogm1delta (deletion, cell growth assay) PMID:37787768
- rgf2: rgf2delta (deletion, cell growth assay) PMID:37787768
- aps2: aps2delta (deletion, cell growth assay) PMID:37787768
- maa1: maa1delta (deletion, cell growth assay) PMID:37787768
- rps1202: rps1202delta (deletion, cell growth assay) PMID:37787768
- cti6: cti6delta (deletion, cell growth assay) PMID:37787768
- atp5: atp5delta (deletion, cell growth assay) PMID:37787768
- rhp14: rhp14delta (deletion, cell growth assay) PMID:37787768
- erm1: erm1delta (deletion, cell growth assay) PMID:37787768
- alp31: alp31delta (deletion, cell growth assay) PMID:37787768
- saf1: saf1delta (deletion, cell growth assay) PMID:37787768
- SPOM_SPBC2A9.14: SPBC2A9.14delta (deletion, cell growth assay) PMID:37787768
- ssr4: ssr4delta (deletion, cell growth assay) PMID:37787768
- leu2: leu2delta (deletion, cell growth assay) PMID:37787768
- rsc58: rsc58delta (deletion, cell growth assay) PMID:37787768
- ura1: ura1delta (deletion, cell growth assay) PMID:37787768
- smd3: smd3delta (deletion, cell growth assay) PMID:37787768
- exo2: exo2delta (deletion, cell growth assay) PMID:37787768
- gst4: gst4delta (deletion, cell growth assay) PMID:37787768
- pef1: pef1delta (deletion, cell growth assay) PMID:37787768
- pxr1: pxr1delta (deletion, cell growth assay) PMID:37787768
- mug98: mug98delta (deletion, cell growth assay) PMID:37787768
- coq11: coq11delta (deletion, cell growth assay) PMID:37787768
- pmc3: pmc3delta (deletion, cell growth assay) PMID:37787768
- gma12: gma12delta (deletion, cell growth assay) PMID:37787768
- cld1: SPAC6G10.03cdelta (deletion, cell growth assay) PMID:37787768
- SPOM_SPCC1672.11C: SPCC1672.11cdelta (deletion, cell growth assay) PMID:37787768
- SPOM_SPCC736.02: SPCC736.02delta (deletion, cell growth assay) PMID:37787768
- pep3: pep3delta (deletion, cell growth assay) PMID:37787768
- SPOM_SPAC23A1.14C: SPAC23A1.14cdelta (deletion, cell growth assay) PMID:37787768
- mpg2: mpg2delta (deletion, cell growth assay) PMID:37787768
- dak2: dak2delta (deletion, cell growth assay) PMID:37787768
- ugp1 (UTP-glucose-1-phosphate uridylyltransferase): ugp1delta (deletion, cell growth assay) PMID:37787768
- cfh1: cfh1delta (deletion, cell growth assay) PMID:37787768
- sif2 (Sad1-interacting factor 2): sif2delta (deletion, cell growth assay) PMID:37787768
- php5: php5delta (deletion, cell growth assay) PMID:37787768
- myo52: myo52delta (deletion, cell growth assay) PMID:37787768
- fex2: fex2delta (deletion, cell growth assay) PMID:37787768
- SPOM_SPAC227.17C: rea1delta (deletion, cell growth assay) PMID:37787768
- rad51: rad51delta (deletion, cell growth assay) PMID:37787768
- gpp74: gpp74delta (deletion, cell growth assay) PMID:37787768
- git1: git1delta (deletion, cell growth assay) PMID:37787768
- spd2: spd2delta (deletion, cell growth assay) PMID:37787768
- rps2201: rps2201delta (deletion, cell growth assay) PMID:37787768
- ade10: ade10delta (deletion, cell growth assay) PMID:37787768
- ubp4: ubp4delta (deletion, cell growth assay) PMID:37787768
- SPOM_SPAC23C4.09C: SPAC23C4.09cdelta (deletion, cell growth assay) PMID:37787768
- myp2: myp2delta (deletion, cell growth assay) PMID:37787768
- pvg2: pvg2delta (deletion, cell growth assay) PMID:37787768
- rpm1: rpm1delta (deletion, cell growth assay) PMID:37787768
- cox16: cox16delta (deletion, cell growth assay) PMID:37787768
- ppk30: ppk30delta (deletion, cell growth assay) PMID:37787768
- emr1 (ermes regulator Emr1): emr1delta (deletion, cell growth assay) PMID:37787768
- bye1: bye1delta (deletion, cell growth assay) PMID:37787768
- sib1: sib1delta (deletion, cell growth assay) PMID:37787768
- sdh3: sdh3delta (deletion, cell growth assay) PMID:37787768
- ctr4: ctr4delta (deletion, cell growth assay) PMID:37787768
- mug45: mug45delta (deletion, cell growth assay) PMID:37787768
- dhm2: dhm2delta (deletion, cell growth assay) PMID:37787768
- SPOM_SPBC16H5.12C: SPBC16H5.12cdelta (deletion, cell growth assay) PMID:37787768
- egd2 (nascent polypeptide-associated complex alpha subunit Egd2): egd2delta (deletion, cell growth assay) PMID:37787768
- abo1: abo1delta (deletion, cell growth assay) PMID:37787768
- dph3: dph3delta (deletion, cell growth assay) PMID:37787768
- rbm10: rbm10delta (deletion, cell growth assay) PMID:37787768
- ksp1: ksp1delta (deletion, cell growth assay) PMID:37787768
- cay1 (cactin): cay1delta (deletion, cell growth assay) PMID:37787768
- pdc2: pdc2delta (deletion, cell growth assay) PMID:37787768
- imp1: imp1delta (deletion, cell growth assay) PMID:37787768
- pcf1: pcf1delta (deletion, cell growth assay) PMID:37787768
- dbl5: dbl5delta (deletion, cell growth assay) PMID:37787768
- sti1 (chaperone activator Sti1): sti1delta (deletion, cell growth assay) PMID:37787768
- mug161: mug161delta (deletion, cell growth assay) PMID:37787768
- ggt2: ggt2delta (deletion, cell growth assay) PMID:37787768
- mmb1: mmb1delta (deletion, cell growth assay) PMID:37787768
- ppr5: ppr5delta (deletion, cell growth assay) PMID:37787768
- rcf2 (cytochrome c oxidase subunit Rcf2): rcf2delta (deletion, cell growth assay) PMID:37787768
- kap113: kap113delta (deletion, cell growth assay) PMID:37787768
- hit1: hit1delta (deletion, cell growth assay) PMID:37787768
- mso1: mso1delta (deletion, cell growth assay) PMID:37787768
- ckb1: ckb1delta (deletion, cell growth assay) PMID:37787768
- bdf2: bdf2delta (deletion, cell growth assay) PMID:37787768
- vps4: vps4delta (deletion, cell growth assay) PMID:37787768
- uri1: uri1delta (deletion, cell growth assay) PMID:37787768
- SPOM_SPCC1235.18 (uncharacterized protein): SPCC1235.18delta (deletion, cell growth assay) PMID:37787768
- ies6: ies6delta (deletion, cell growth assay) PMID:37787768
- pet117: pet117delta (deletion, cell growth assay) PMID:37787768
- raf1: raf1delta (deletion, cell growth assay) PMID:37787768
- thi201: thi201delta (deletion, cell growth assay) PMID:37787768
- rec11: rec11delta (deletion, cell growth assay) PMID:37787768
- ppk18: ppk18delta (deletion, cell growth assay) PMID:37787768
- dlc2: dlc2delta (deletion, cell growth assay) PMID:37787768
- SPOM_SPBC17A3.06: SPBC17A3.06delta (deletion, cell growth assay) PMID:37787768
- mug68: mug68delta (deletion, cell growth assay) PMID:37787768
- pom1: pom1delta (deletion, cell growth assay) PMID:37787768
- fta6: fta6delta (deletion, cell growth assay) PMID:37787768
- SPOM_SPBC1198.03C (uncharacterized protein): SPBC1198.03cdelta (deletion, cell growth assay) PMID:37787768
- nrk1: nrk1delta (deletion, cell growth assay) PMID:37787768
- srw1: srw1delta (deletion, cell growth assay) PMID:37787768
- ppk32: ppk32delta (deletion, cell growth assay) PMID:37787768
- cwf29: cwf29delta (deletion, cell growth assay) PMID:37787768
- SPOM_SPAC1B3.20: SPAC1B3.20delta (deletion, cell growth assay) PMID:37787768
- efr3: efr3delta (deletion, cell growth assay) PMID:37787768
- for3 (formin For3): for3delta (deletion, cell growth assay) PMID:37787768
- brl1: brl1delta (deletion, cell growth assay) PMID:37787768
- lub1: lub1delta (deletion, cell growth assay) PMID:37787768
- cap1 (adenylyl cyclase-associated protein Cap1): cap1delta (deletion, cell growth assay) PMID:37787768
- wbp4: wbp4delta (deletion, cell growth assay) PMID:37787768
- emi5: sdh5delta (deletion, cell growth assay) PMID:37787768
- slr1: slr1delta (deletion, cell growth assay) PMID:37787768
- mug62: mug62delta (deletion, cell growth assay) PMID:37787768
- kti12: kti12delta (deletion, cell growth assay) PMID:37787768
- rpl1102: rpl1102delta (deletion, cell growth assay) PMID:37787768
- rsv1: rsv1delta (deletion, cell growth assay) PMID:37787768
- SPOM_SPAC1039.04: SPAC1039.04delta (deletion, cell growth assay) PMID:37787768
- rpl3601: rpl3601delta (deletion, cell growth assay) PMID:37787768
- gpl1: gpl1delta (deletion, cell growth assay) PMID:37787768
- pxp2: pxp2delta (deletion, cell growth assay) PMID:37787768
- mug106: mug106delta (deletion, cell growth assay) PMID:37787768
- coa6: coa6delta (deletion, cell growth assay) PMID:37787768
- git5 (G protein beta subunit Git5): git5delta (deletion, cell growth assay) PMID:37787768
- pht1 (histone H2A.Z-like protein Pht1): pht1delta (deletion, cell growth assay) PMID:37787768
- dmc1: dmc1delta (deletion, cell growth assay) PMID:37787768
- new25: new25delta (deletion, cell growth assay) PMID:37787768
- rad17: rad17delta (deletion, cell growth assay) PMID:37787768
- dnt1: dnt1delta (deletion, cell growth assay) PMID:37787768
- SPOM_SPBC428.10: SPBC428.10delta (deletion, cell growth assay) PMID:37787768
- rmr1: rmr1delta (deletion, cell growth assay) PMID:37787768
- atp10: atp10delta (deletion, cell growth assay) PMID:37787768
- scd2: scd2delta (deletion, cell growth assay) PMID:37787768
- mek1: mek1delta (deletion, cell growth assay) PMID:37787768
- cki2: cki2delta (deletion, cell growth assay) PMID:37787768
- fkh2: fkh2delta (deletion, cell growth assay) PMID:37787768
- SPOM_SPAC22F8.03C: SPAC22F8.03cdelta (deletion, cell growth assay) PMID:37787768
- mss1: mss1delta (deletion, cell growth assay) PMID:37787768
- sdh8: sdh8delta (deletion, cell growth assay) PMID:37787768
- nat2: nat2delta (deletion, cell growth assay) PMID:37787768
- fra3: fra3delta (deletion, cell growth assay) PMID:37787768
- png1: png1delta (deletion, cell growth assay) PMID:37787768
- npp106: npp106delta (deletion, cell growth assay) PMID:37787768
- aim21: aim21delta (deletion, cell growth assay) PMID:37787768
- tam6: dmo2delta (deletion, cell growth assay) PMID:37787768
- atg1803: atg1803delta (deletion, cell growth assay) PMID:37787768
- rns1 (exon junction complex associated RNA-binding protein Rns1): rns1delta (deletion, cell growth assay) PMID:37787768
- sgp1: sgp1delta (deletion, cell growth assay) PMID:37787768
- fhn1: fhn1delta (deletion, cell growth assay) PMID:37787768
- mrpl50: mrpl50delta (deletion, cell growth assay) PMID:37787768
- ric1: ric1delta (deletion, cell growth assay) PMID:37787768
- pdc201: pdc201delta (deletion, cell growth assay) PMID:37787768
- png2: png2delta (deletion, cell growth assay) PMID:37787768
- fsh2: fsh2delta (deletion, cell growth assay) PMID:37787768
- SPOM_SPAC1F12.10C (NADPH-hemoprotein reductase): SPAC1F12.10cdelta (deletion, cell growth assay) PMID:37787768
- his6: his6delta (deletion, cell growth assay) PMID:37787768
- dhm1: dhm1delta (deletion, cell growth assay) PMID:37787768
- res2: res2delta (deletion, cell growth assay) PMID:37787768
- SPOM_SPAC2H10.01: SPAC2H10.01delta (deletion, cell growth assay) PMID:37787768
- mug57: mug57delta (deletion, cell growth assay) PMID:37787768
- SPOM_SPBC1271.10C (transporter): SPBC1271.10cdelta (deletion, cell growth assay) PMID:37787768
- arv1: arv1delta (deletion, cell growth assay) PMID:37787768
- fim1: fim1delta (deletion, cell growth assay) PMID:37787768
- pof7: pof7delta (deletion, cell growth assay) PMID:37787768
- dss1: dss1delta (deletion, cell growth assay) PMID:37787768
- cyt2: cyt2delta (deletion, cell growth assay) PMID:37787768
- SPOM_SPAC9.02C: SPAC9.02cdelta (deletion, cell growth assay) PMID:37787768
- thf1: thf1delta (deletion, cell growth assay) PMID:37787768
- pha2: pha2delta (deletion, cell growth assay) PMID:37787768
- mdh1: mdh1delta (deletion, cell growth assay) PMID:37787768
- arp8: arp8delta (deletion, cell growth assay) PMID:37787768
- cgs2: cgs2delta (deletion, cell growth assay) PMID:37787768
- rpl1601: rpl1601delta (deletion, cell growth assay) PMID:37787768
- rad57: rad57delta (deletion, cell growth assay) PMID:37787768
- ecl3: ecl3delta (deletion, cell growth assay) PMID:37787768
- pcl1: pcl1delta (deletion, cell growth assay) PMID:37787768
- etf1: etf1delta (deletion, cell growth assay) PMID:37787768
- rps1002: rps1002delta (deletion, cell growth assay) PMID:37787768
- btf3: btf3delta (deletion, cell growth assay) PMID:37787768
- coa5: coa5delta (deletion, cell growth assay) PMID:37787768
- pdr16: pdr16delta (deletion, cell growth assay) PMID:37787768
- erg28: erg28delta (deletion, cell growth assay) PMID:37787768
- hpz2: hpz2delta (deletion, cell growth assay) PMID:37787768
- rsm1: rsm1delta (deletion, cell growth assay) PMID:37787768
- pnu1: pnu1delta (deletion, cell growth assay) PMID:37787768
- hob3: hob3delta (deletion, cell growth assay) PMID:37787768
- coq4: coq4delta (deletion, cell growth assay) PMID:37787768
- SPOM_SPCC594.04C: SPCC594.04cdelta (deletion, cell growth assay) PMID:37787768
- vps25: vps25delta (deletion, cell growth assay) PMID:37787768
- alg8: alg8delta (deletion, cell growth assay) PMID:37787768
- SPOM_SPAC3H1.06C: SPAC3H1.06cdelta (deletion, cell growth assay) PMID:37787768
- qcr9: qcr9delta (deletion, cell growth assay) PMID:37787768
- hsr1: hsr1delta (deletion, cell growth assay) PMID:37787768
- csx1 (RNA-binding protein Csx1): csx1delta (deletion, cell growth assay) PMID:37787768
- mbx1: mbx1delta (deletion, cell growth assay) PMID:37787768
- isp3: isp3delta (deletion, cell growth assay) PMID:37787768
- SPOM_SPCC4B3.13: SPCC4B3.13delta (deletion, cell growth assay) PMID:37787768
- mal1: mal1delta (deletion, cell growth assay) PMID:37787768
- pik3 (phosphatidylinositol 3-kinase Pik3): pik3delta (deletion, cell growth assay) PMID:37787768
- SPOM_SPBC1271.07C: SPBC1271.07cdelta (deletion, cell growth assay) PMID:37787768
- mug30: mug30delta (deletion, cell growth assay) PMID:37787768
- pac4: pac4delta (deletion, cell growth assay) PMID:37787768
- bcs1: bcs1delta (deletion, cell growth assay) PMID:37787768
- wtf10: wtf10delta (deletion, cell growth assay) PMID:37787768
- get4: get4delta (deletion, cell growth assay) PMID:37787768
- atg8: atg8delta (deletion, cell growth assay) PMID:37787768
- pet1: pet1delta (deletion, cell growth assay) PMID:37787768
- sea2: sea2delta (deletion, cell growth assay) PMID:37787768
- pof14 (F-box protein Pof14): pof14delta (deletion, cell growth assay) PMID:37787768
- mrx21: mrx21delta (deletion, cell growth assay) PMID:37787768
- pro2: pro2delta (deletion, cell growth assay) PMID:37787768
- rtt109: rtt109delta (deletion, cell growth assay) PMID:37787768
- hht3: hht3delta (deletion, cell growth assay) PMID:37787768
- pmp3: pmp3delta (deletion, cell growth assay) PMID:37787768
- SPOM_SPBC30D10.05C: nre1delta (deletion, cell growth assay) PMID:37787768
- arp6: arp6delta (deletion, cell growth assay) PMID:37787768
- vps45: vps45delta (deletion, cell growth assay) PMID:37787768
- iec1: iec1delta (deletion, cell growth assay) PMID:37787768
- rpl901: rpl901delta (deletion, cell growth assay) PMID:37787768
- spc2: spc2delta (deletion, cell growth assay) PMID:37787768
- wwm1: wwm1delta (deletion, cell growth assay) PMID:37787768
- SPOM_SPCC1739.01: SPCC1739.01delta (deletion, cell growth assay) PMID:37787768
- rad24: rad24delta (deletion, cell growth assay) PMID:37787768
- vba2: vba2delta (deletion, cell growth assay) PMID:37787768
- srp40: srp40delta (deletion, cell growth assay) PMID:37787768
- SPOM_SPBC19G7.04: SPBC19G7.04delta (deletion, cell growth assay) PMID:37787768
- wis4: wis4delta (deletion, cell growth assay) PMID:37787768
- cid13: cid13delta (deletion, cell growth assay) PMID:37787768
- mid2: mid2delta (deletion, cell growth assay) PMID:37787768
- vps11: vps11delta (deletion, cell growth assay) PMID:37787768
- atg101: atg101delta (deletion, cell growth assay) PMID:37787768
- ddb1: ddb1delta (deletion, cell growth assay) PMID:37787768
- seh1: seh1delta (deletion, cell growth assay) PMID:37787768
- coq8: coq8delta (deletion, cell growth assay) PMID:37787768
- flx1: flx1delta (deletion, cell growth assay) PMID:37787768
- SPOM_SPAC4G8.04: SPAC4G8.04delta (deletion, cell growth assay) PMID:37787768
- ago1: ago1delta (deletion, cell growth assay) PMID:37787768
- ubr11: ubr11delta (deletion, cell growth assay) PMID:37787768
- rpl2001: rpl2001delta (deletion, cell growth assay) PMID:37787768
- ifh1: crf1delta (deletion, cell growth assay) PMID:37787768
- pre9: pre9delta (deletion, cell growth assay) PMID:37787768
- fft3 (protein Fft3): fft3delta (deletion, cell growth assay) PMID:37787768
- osh41: osh41delta (deletion, cell growth assay) PMID:37787768
- spc1: spc1delta (deletion, cell growth assay) PMID:37787768
- gcn1: gcn1delta (deletion, cell growth assay) PMID:37787768
- rgp1: rgp1delta (deletion, cell growth assay) PMID:37787768
- gnr1: gnr1delta (deletion, cell growth assay) PMID:37787768
- pan6: pan6delta (deletion, cell growth assay) PMID:37787768
- cor1: cor1delta (deletion, cell growth assay) PMID:37787768
- yar1: yar1delta (deletion, cell growth assay) PMID:37787768
- ypa1: ypa1delta (deletion, cell growth assay) PMID:37787768
- csi1: csi1delta (deletion, cell growth assay) PMID:37787768
- rps3002: rps3002delta (deletion, cell growth assay) PMID:37787768
- mtx1: mtx1delta (deletion, cell growth assay) PMID:37787768
- snz1: snz1delta (deletion, cell growth assay) PMID:37787768
- mug153: mug153delta (deletion, cell growth assay) PMID:37787768
- rad55: rad55delta (deletion, cell growth assay) PMID:37787768
- SPOM_SPCC1020.13C: SPCC1020.13cdelta (deletion, cell growth assay) PMID:37787768
- sro1: sro1delta (deletion, cell growth assay) PMID:37787768
- cao1: cao1delta (deletion, cell growth assay) PMID:37787768
- coq9: coq9delta (deletion, cell growth assay) PMID:37787768
- gyp1: gyp1delta (deletion, cell growth assay) PMID:37787768
- upf2: upf2delta (deletion, cell growth assay) PMID:37787768
- hmt2: hmt2delta (deletion, cell growth assay) PMID:37787768
- erd2: erd2delta (deletion, cell growth assay) PMID:37787768
- rex3: rex3delta (deletion, cell growth assay) PMID:37787768
- pcc1: pcc1delta (deletion, cell growth assay) PMID:37787768
- cox4: cox4delta (deletion, cell growth assay) PMID:37787768
- mss116: mss116delta (deletion, cell growth assay) PMID:37787768
- uge1: uge1delta (deletion, cell growth assay) PMID:37787768
- pop1: pop1delta (deletion, cell growth assay) PMID:37787768
- naa35: naa35delta (deletion, cell growth assay) PMID:37787768
- SPOM_SPAC29B12.13: SPAC29B12.13delta (deletion, cell growth assay) PMID:37787768
- SPOM_SPBC28F2.05C: SPBC28F2.05cdelta (deletion, cell growth assay) PMID:37787768
- swd3: swd3delta (deletion, cell growth assay) PMID:37787768
- css1: css1delta (deletion, cell growth assay) PMID:37787768
- ste24: ste24delta (deletion, cell growth assay) PMID:37787768
- SPOM_SPAC343.21 (uncharacterized protein): SPAC343.21delta (deletion, cell growth assay) PMID:37787768
- rrp17: rrp17delta (deletion, cell growth assay) PMID:37787768
- asp1: asp1delta (deletion, cell growth assay) PMID:37787768
- wsp1: wsp1delta (deletion, cell growth assay) PMID:37787768
- ade3: ade3delta (deletion, cell growth assay) PMID:37787768
- pxl1: pxl1delta (deletion, cell growth assay) PMID:37787768
- reg1: reg1delta (deletion, cell growth assay) PMID:37787768
